Organism: Macaca mulatta
Source: Gene Ontology annotations
Aspect: biological process
Evidence codes: IBA biological aspect of ancestor; IEA electronic annotation

Genes annotated directly (1):
- P4HTM (prolyl 4-hydroxylase, transmembrane): involved in, IBA

Genes annotated directly: involved in, IEA (4):
- HSPA9 (heat shock protein family A (Hsp70) member 9)
- CDK6 (cyclin dependent kinase 6)
- SETD1A (SET domain containing 1A, histone lysine methyltransferase)
- SPI1 (Spi-1 proto-oncogene)

Further genes annotated to more specific terms (32):
ABCB10 ACVR1B ACVR2A BRD1 ETS1 GATA1 HMGB2 HOXA5 INHBA ISG15 KAT7 KDM1A KLF13 LDB1 LOC720054 MAFB MAPK14 MED1 MIMS2 NCKAP1L PRKDC PRMT1 RBFOX2 RHEX STAT1
STAT3 STAT5B TAL1 ZFP36 ZFP36L1 ZFPM1 ZNF16

GO term: regulation of erythrocyte differentiation
Any process that modulates the frequency, rate or extent of erythrocyte differentiation.
Identifier: GO:0045646
Synonyms: regulation of RBC differentiation; regulation of red blood cell differentiation
Parent terms: is a regulation of myeloid cell differentiation
Regulates: regulates erythrocyte differentiation
Child terms with annotated genes: regulation of definitive erythrocyte differentiation (3); regulation of primitive erythrocyte differentiation (1); negative regulation of erythrocyte differentiation (7); positive regulation of erythrocyte differentiation (24)
